Relations of Homo sapiens ST18 in MSigDB transcription factor motif sets, through Pathway Commons

ST18 has its expression controlled by CEBPB; CEBPG; HNF4A; JUN; LEF1; PTF1A; SMAD1.